Gene list: Interferon signalling
Species: Homo sapiens
Database: ImSig immune signatures

Genes (79):
APOL1, APOL6, BATF2, BST2, CARINH, CMPK2, CMTR1, DDX60, DHX58, DTX3L, EIF2AK2, EPSTI1, FBXO6, GBP1, GBP4, HELZ2, HERC5, HERC6, HESX1, HSH2D, IFI16, IFI35, IFI44, IFI44L, IFI6,
IFIH1, IFIT1, IFIT2, IFIT3, IFIT5, IFITM1, IRF7, IRF9, ISG15, LAMP3, LAP3, LGALS3BP, LY6E, MOV10, MX1, MX2, OAS1, OAS2, OAS3, OASL, PARP10, PARP12, PARP14, PARP9, PHF11,
PML, PSMB9, RIGI, RNF213, RSAD2, RTP4, SAMD9, SAMD9L, SERPING1, SHFL, SHISA5, SIGLEC1, SP110, SPATS2L, STAT1, STAT2, TAP1, TDRD7, TNFSF10, TOR1B, TRAFD1, TRIM21, TRIM22, TRIM5, TRIM6,
UBE2L6, USP18, XAF1, ZNFX1
